SR786
Homo sapiens, Harmonizome dataset CCLE Cell Line Gene Mutation Profiles

Set type: cell line
Association: gene-cell line associations by mutation of gene in cell line
Measurement: gene mutation by hybrid capture sequencing

Genes (75):
PDE4DIP SS18 FN1 PCDH15 MAP3K1 ARHGAP29 ALS2 ANKK1 MYH11 CREBBP ADAM17 MAP3K14 POMK EPHA6 NPAP1 CSMD3 PRKG1 DRD2 VEGFC PRKDC STK31 TP53 CLTCL1 WT1 MTUS2
ILK ALPK2 CUBN KLK7 HNF1A RPS6KL1 TRRAP MGA ACVR1C CREB3L2 EP300 GRIA3 MAP3K2 ANAPC5 NCAM1 PAX3 MAML3 TRPS1 OBSCN NEK3 TPR MAPKAPK3 ADAM28 FLI1 ID1
PRKD1 DYRK1A ABL2 HIPK3 NCOA3 ETV1 MLH1 MSH2 FGFR3 GRIN2A BCR ERBB4 LETM2 TRIM33 TTN HIF1A TGFB2 COPS5 HOXD13 NR1H2 MLLT10 TAF1L PIK3C2G NOTCH4 ADGRG4
